# PMC2515553__F1

Organism: Homo sapiens
Source: Harmonizome dataset PFOCR Pathway Figure Associations 2023
Set type: pathway

Ischemic Preconditioning And Myocardial Infarction: An Update and Perspective (Pathway Figure Optical Character Recognition, )

Genes (13):
- CAV3 (caveolin 3)
- PTEN (phosphatase and tensin homolog)
- STAT1 (signal transducer and activator of transcription 1)
- JAK1 (Janus kinase 1)
- MDM2 (MDM2 proto-oncogene)
- GSK3B (glycogen synthase kinase 3 beta)
- STAT5A (signal transducer and activator of transcription 5A)
- LOX (lysyl oxidase)
- CAV1 (caveolin 1)
- LCK (LCK proto-oncogene, Src family tyrosine kinase)
- TES (testin LIM domain protein)
- SRC (SRC proto-oncogene, non-receptor tyrosine kinase)
- STAT3 (signal transducer and activator of transcription 3)

Study: PMC2515553
Link: https://pfocr.wikipathways.org/figures/PMC2515553__F1.html
